Disease: fundus albipunctatus
Species: Xenopus tropicalis
Database: Alliance of Genome Resources disease annotations
Description: A fundus dystrophy that is characterized by discrete uniform white dots over the entire fundus with greatest density in the midperiphery and no macular involvement.
Identifier: DOID:11105
Synonyms: pigmentary retinal dystrophy; RDH5-RELATED DISORDERS
Parent terms: is a retinal disease; is a fundus dystrophy
Evidence codes: IEA electronic annotation

Associated genes (5):
- rho (rhodopsin): implicated via orthology, IEA based on RHO (Hsa)
- rlbp1 (retinaldehyde binding protein 1): implicated via orthology, IEA based on RLBP1 (Hsa), rlbp1a (Dre)
- rdh5 (retinol dehydrogenase 5): implicated via orthology, IEA based on RDH5 (Hsa)
- prph2l (peripherin 2 like): implicated via orthology, IEA based on PRPH2 (Hsa)
- mfrp (membrane frizzled-related protein): implicated via orthology, IEA based on Mfrp (Mmu)
